Organism: Homo sapiens
Source: Enrichr library Reactome 2022
Set type: genes taking part in a curated pathway
Resource: https://reactome.org/download-data

Genes (66):
AGRN, BSG, CD44, CD47, COL13A1, COL16A1, COL18A1, COL23A1, COL4A1, COL4A2, COL4A3, COL4A4, COL9A1, COL9A2, COL9A3, COMP, CXXC1, F11R, FBN1, FGA, FGB, FGG, FN1, FZR1, HSPG2,
IBSP, ICAM1, ICAM2, ICAM3, ICAM4, ICAM5, ITGA1, ITGA10, ITGA11, ITGA2, ITGA2B, ITGA3, ITGA4, ITGA5, ITGA6, ITGA7, ITGA8, ITGA9, ITGAD, ITGAE, ITGAL, ITGAM, ITGAV, ITGAX, ITGB1,
ITGB2, ITGB3, ITGB5, ITGB6, ITGB7, ITGB8, JAM2, JAM3, KDR, LUM, MADCAM1, PECAM1, THBS1, TNNI3, VCAM1, VTN

Gene set: Integrin Cell Surface Interactions R-HSA-216083
